# Alpha9 beta1 integrin signaling events

Organism: Mus musculus
Source: NCI-Nature Pathway Interaction Database, Enrichment Map gene sets
Note: members projected from human orthologs

Genes (25):
- Adam12 (ADAM metallopeptidase domain 12)
- Adam15 (ADAM metallopeptidase domain 15)
- Adam2 (a disintegrin and metallopeptidase domain 2)
- Adam8 (a disintegrin and metallopeptidase domain 8)
- Bcar1 (breast cancer anti-estrogen resistance 1)
- Csf2 (colony stimulating factor 2 (granulocyte-macrophage))
- Csf2ra (colony stimulating factor 2 receptor, alpha, low-affinity (granulocyte-macrophage))
- F13a1 (coagulation factor XIII, A1 subunit)
- Fn1 (fibronectin 1)
- Itga9 (integrin alpha 9)
- Itgb1 (integrin beta 1 (fibronectin receptor beta))
- Kcnj15 (potassium inwardly-rectifying channel, subfamily J, member 15)
- Nos2 (nitric oxide synthase 2, inducible)
- Paox (polyamine oxidase (exo-N4-amino))
- Pxn (paxillin)
- Rac1 (Rac family small GTPase 1)
- Sat1 (spermidine/spermine N1-acetyl transferase 1)
- Spp1 (secreted phosphoprotein 1)
- Src (src proto-oncogene, non-receptor tyrosine kinase)
- Tgm2 (transglutaminase 2, C polypeptide)
- Tnc (tenascin C)
- Vcam1 (vascular cell adhesion molecule 1)
- Vegfa (vascular endothelial growth factor A)
- Vegfc (vascular endothelial growth factor C)
- Vegfd (vascular endothelial growth factor D)
